hereditary spastic paraplegia 61
Homo sapiens, GenCC gene-disease validity submissions

Identifier: MONDO:0014304

Genes (1):
- ARL6IP1 (ARL6 interacting reticulophagy regulator 1): strong (autosomal recessive, Labcorp Genetics (formerly Invitae)) PMID:24482476 PMID:27848944; supportive (autosomal recessive, Orphanet) PMID:24482476; strong (autosomal recessive, PanelApp Australia) PMID:24482476 PMID:28471035
